Set: regulation of defense response to bacterium
Species: Homo sapiens
Database: Harmonizome dataset GO Biological Process Annotations 2025
Description: Any process that modulates the frequency, rate or extent of defense response to bacterium. (Gene Ontology, GO_1900424)
Link: http://amigo.geneontology.org/amigo/term/GO:1900424
Set type: biological process
Association: gene-biological process associations from curated gene annotations
Measurement: association by literature curation

Genes (9):
- EMILIN2 (elastin microfibril interfacer 2)
- GRN (granulin precursor)
- CYBA (cytochrome b-245 alpha chain)
- NLRP10 (NLR family pyrin domain containing 10)
- MAPKBP1 (mitogen-activated protein kinase binding protein 1)
- MMRN2 (multimerin 2)
- SIGLEC16 (sialic acid binding Ig like lectin 16 (gene/pseudogene))
- EMILIN1 (elastin microfibril interfacer 1)
- FOXP1 (forkhead box P1)
